Organism: Mus musculus
Source: Enrichr library MGI Mammalian Phenotype Level 4 2024
Set type: genes associated with a phenotype
Resource: http://www.informatics.jax.org/

Genes (24):
Acrbp Adcy10 Ak9 B4galt1 Catsper1 Catsper3 Celf3 Cfap157 Csnk2a2 CYCTP Enkur Fkbp4 Fyn Gk2 Gpx4 Grid2 Kcnj6 Nsun7 Prkaca Rnase9 Sult1e1 Tdrp Usp2 Wnt7a

Gene set: Abnormal Sperm Motility MP:0002674
